# ZSCAN12 (zinc finger and SCAN domain containing 12)

Organism: Homo sapiens
Source: ChEA3 tissue library, circulatory
Content: genes co-expressed with the factor in samples of this tissue

Co-expressed genes (300):
ZNF658 GPATCH2 ZNF354C ZNF649 TGS1 METTL14 GTF2H2C ODR4 RP11-449H3.3 AGGF1 CMTR2 TGDS CTD-3092A11.1 RP11-819M15.2 CLPS FABP2 ZNF41 FAM133CP HELQ RP11-108K3.5 ZNF17 IL17RB CLNK CP ZNF624
SDAD1P1 FCF1P7 SSX5 ILDR1 ZNF699 C1GALT1P1 CYCSP28 ZUP1 RP11-102M11.1 NAA35 AC007679.4 RP11-640N20.9 RP11-77H9.1 NDUFS5P3 NDUFB9P1 HMGB1P19 RP13-444K19.1 TMPRSS11A H3P36 RPS19P1 SKAP1 AC074338.4 AC004920.2 KLF2P1 C19orf38
CRLF2 KLF3P1 RP11-739N20.3 ALKBH8 KAT14 HCG4P11 CTD-2353N24.1 RP11-68I18.2 SLC41A2 TRAV9-2 CTD-2057J6.2 GS1-115M3.4 RPS29P12 CYCSP1 OR2T11 RP11-158I9.1 SMIM11P1 TMPRSS11CP AGGF1P6 RP11-331H13.1 HIGD1AP14 RP11-366M4.17 KLHL11 TMPOP1 EIF4E2P2
RPL17P11 RPS19P3 H2BC2P SUGT1P2 FCGR1CP RP11-164O23.5 SDR42E2 RP11-63A23.2 GARIN4 TRAV5 RP11-704M14.2 RPL37P10 PTP4A1P5 RP11-618I10.3 RP11-622A1.1 USP38 TRAJ4 RPS15AP1 RPL21P122 OR10AA1P AGGF1P9 FRMD8P1 MTCO3P8 FADS2B ZNF92
RP3-477M7.5 MTCO2P33 RP11-268I9.4 RP11-790I12.6 RP11-589N15.1 LAIR2 ZNF24 RP11-1217F2.1 CCL8 EFCAB14P1 RP11-791G16.5 AC007906.1 GOLGA8F CTD-2200P10.3 AC108059.2 SULT6B1 RPSAP73 RPL39P28 C1DP4 CTD-2509G16.1 ZNF735 CTD-2647E9.1 CYCSP44 RP11-402P6.6 HMGN2P9
TPSD1 AC107982.4 RPL37P1 RP11-240E2.2 EMX1 CTD-2309H9.4 DPPA5P1 GPATCH11P1 RP11-446P9.1 MRPL40P1 RP11-15P13.1 SETP7 RP11-561N12.2 RP11-190C22.1 RP4-799P18.5 RP11-834C11.12 ZAR1L SMIM35 RPL31P9 RP11-14K2.1 HIGD1AP12 RPL13AP CPA3 RP6-22P16.1 CYP21A2
AURKAP1 FAM161A RP11-156G14.6 TRBJ2-1 AC009362.2 DIRC3 RPL31P7 OR4F13P CYCSP30 CYCSP43 RP11-3K24.2 RPL23AP32 NDUFB4P12 MRPS18CP4 ZNF569 XTBD1P2 TMSB10P1 AC007325.1 RPS26P43 FFAR1 ATG14 HMGB3P18 TERB1 RP5-1174J21.1 CEACAM4
CTC-470C15.1 CTD-2299I21.1 CTC-398G3.1 ZNF230 AL513412.1 NMUR1 MYBPC2 RLIG1 HMGN2P34 RP11-141C7.5 TRAJ32 RPL31P12 FOXE1 RPL21P24 AL049794.1 RP11-337A23.5 LGALS7B LAMTOR3P2 RP11-829H16.1 CYB5AP4 RP11-420K14.1 UTP6 HIGD1AP3 AOC1 RP11-1094M14.7
GS1-124K5.2 HTR5BP CIBAR1P2 NEURL1 GPR55 RPL39P33 IL2 RP13-198D9.4 GPR19 CASP8AP2 TRAJ50 RP4-814D15.2 AC025750.5 TRGV4 GZMA EIF1P1 RP5-1099D15.1 GOLGA8G AC007389.2 RP1-273G13.2 TNIP3 RPS15AP18 RP5-875O13.6 UBE2V1P3 STK32A
RPL37P2 EIF3KP3 RP11-820K3.3 CICP12 CTD-2006C1.13 ITIH4 RPL23AP38 AL132640.1 HMGN2P30 TMEM114 PNLIPP1 RP11-178C3.1 ARL6IP1P2 PRDX1P1 BAAT KRABD5P1 TTLL10 AF241726.2 FAM238A FMO9P RPL18AP15 SNRPEP5 MIER1 RP11-973N13.5 RPL34P27
C1DP2 SRRM1P3 TCHH TBC1D27P PRSS40A RP5-1118D24.2 BARX1 ASGR2 CNBD2 ATP5PDP2 ZNF582 FAM178B RP11-174N3.4 AC009967.3 ZNF623 RPL35P6 RALGAPA1P1 RP11-147I3.1 RP11-388B24.4 RP11-480N24.4 AMER1 AC092651.1 RPS20P1 TEX14 RPL23AP16
FTH1P22 RPL30P11 SLC18A2 RPS15AP9 RP5-882O7.1 HSH2D CST5 RP11-302F12.4 KRT42P CCDC191 DGKB RP11-78H18.2 SH3GL3 WAPL TMEM232 FASLG RP11-506B6.7 RP11-410C4.1 ZNF830 ATP5MKP1 RP11-271C24.3 AC133965.1 NBPF2P RP11-214O14.1 HMGN2P24
